Organism: Canis lupus familiaris
Source: Gene Ontology annotations
Aspect: molecular function
Evidence codes: IEA electronic annotation; ISS sequence or structural similarity

Genes annotated directly (1):
- TSPO2 (translocator protein 2): enables, ISS; IEA

GO term: 5-aminolevulinic acid transmembrane transporter activity
Enables the transfer of 5-aminolevulinic acid from one side of a membrane to the other.
Identifier: GO:0140485
Parent terms: is a monocarboxylic acid transmembrane transporter activity; is a amino acid transmembrane transporter activity
